Organism: Saccharomyces cerevisiae S288C
Source: Gene Ontology annotations
Aspect: biological process
Evidence codes: IEA electronic annotation; IMP mutant phenotype

Genes annotated directly (1):
- CUZ1 (Cuz1p): involved in, IMP PMID:29804830; IEA

GO term: cellular response to arsenite ion
Any process that results in a change in state or activity of a cell (in terms of movement, secretion, enzyme production, gene expression, etc.) as a result of an arsenite ion stimulus.
Identifier: GO:1903843
Parent terms: is a cellular response to arsenic-containing substance; is a cellular response to oxygen-containing compound; is a response to arsenite ion
